Recycling pathway of L1
Homo sapiens, Harmonizome dataset Reactome Pathways 2024

Link: https://reactome.org/PathwayBrowser/#/R-HSA-437239
Set type: pathway
Association: protein-pathway associations from curated pathways
Measurement: association by literature curation

Genes (48):
ACTB, ACTG1, AP2A1, AP2A2, AP2B1, AP2M1, AP2S1, CLTA, CLTC, DNM1, DNM2, DNM3, DPYSL2, EZR, KIF4A, KIF4B, L1CAM, MAPK1, MSN, NUMB, RDX, RPS6KA1, RPS6KA2, RPS6KA3, RPS6KA4,
RPS6KA5, RPS6KA6, SH3GL2, SHTN1, SRC, TUBA1A, TUBA1B, TUBA1C, TUBA3C, TUBA3E, TUBA4A, TUBA4B, TUBA8, TUBAL3, TUBB1, TUBB2A, TUBB2B, TUBB3, TUBB4A, TUBB4B, TUBB6, TUBB8, TUBB8B
